Ppp1r12c
Mus musculus, miEAA, miRTarBase mature

microRNAs (2):
mmu-miR-15a-5p, mmu-miR-340-5p
